Organism: Homo sapiens
Source: Harmonizome dataset HPO Gene-Disease Associations
Set type: phenotype
Association: gene-phenotype associations by mapping disease genes to disease phenotypes
Measurement: association by data aggregation

Genes (324):
SMC1A, GPC4, ARSA, FIG4, WRAP53, PEX2, NIPBL, PIGA, AQP2, GP1BB, WDPCP, ARVCF, NSD2, UBA1, FAT4, PIEZO2, UFD1, CDKN1C, CLMP, PEX14, MKKS, ROBO2, HDAC8, SPAST, AVPR2,
SETBP1, RETREG1, GJC2, SOX17, SPG7, PAX2, ATL1, TP63, CLIP2, KIF5A, PRDM16, SMC3, DYNC2H1, CILK1, FGF10, PDE4D, EVC2, SRCAP, SIX1, FMR1, RPL35A, SRD5A2, RECQL4, FANCE, BUB1B,
NOTCH3, FAM111A, GPC3, LTBP4, EVC, COMT, SPG11, GABRD, KDM6A, IGHMBP2, B9D2, GRIP1, NHP2, SRY, SALL4, ZFYVE26, FANCB, GJA1, GTF2I, LIG4, ALMS1, SKI, TREM2, EFEMP2, COL18A1,
FOXC1, DLL3, PTDSS1, JAG1, TBL2, NIPA1, ZMPSTE24, PQBP1, CUL4B, COL5A2, BRCA2, SLC9A6, WNT3, ABCD1, DDHD2, HLA-B, SETD5, HIRA, ATXN1, CC2D2A, FANCM, NSD1, COL3A1, CCBE1, TMEM70,
KANSL1, PINK1, BDNF, BRAF, NAA10, FANCF, CUL7, GLI3, PEX26, ERCC4, CDT1, DCHS1, TINF2, TRPS1, DYNC2I2, REEP1, NPHP3, SACS, MAP3K1, KCNJ10, FGFR1, HCCS, WDR35, STRA6, PEPD,
RIN2, B9D1, CHMP2B, GATA3, CEP290, MID1, DYNC2I1, HEXB, AR, BMP4, FRAS1, FANCL, KCNAB2, TMEM67, FA2H, SALL1, CCDC8, OBSL1, CREBBP, EXT1, CHD7, LETM1, WT1, ELN, STAR,
NOTCH2, BCOR, KMT2D, UPB1, DLG3, EPG5, BRIP1, RAF1, UBR1, PEX10, CYP7B1, VANGL1, TBX22, FUZ, EYA1, VANGL2, REEP2, PEX12, WNT5A, FKBP14, ARX, TERC, COX7B, HOXD13, SEMA3E,
HBA1, HPSE2, SLX4, CHRM3, KIF1A, RPL11, ATXN10, PLOD1, FERMT1, WASHC5, PEX13, LFNG, GTF2IRD1, AP5Z1, RPGRIP1, TBX1, ORC6, GBE1, DBH, COL5A1, PEX3, PEX1, TERT, RFC2, ATRX,
LMNA, RARB, RBBP8, H19, CDC6, FLNA, MBTPS2, TMEM231, ATXN2, POLA1, TMEM216, PEX11B, IFT80, FLVCR1, LIMK1, COL7A1, SOX2, TYROBP, STAMBP, B4GALNT1, TCTN2, SLC5A2, COL1A1, FREM2, PEX6,
FANCD2, WNT7A, MKS1, FBXL4, PEX5, HYLS1, PLEC, HES7, PAX6, PTPN11, FANCI, ORC4, DHCR7, ARNT2, KIFBP, GATA4, CTC1, SOX9, CCNQ, PEX16, RAD51C, TNXB, ESCO2, MARS2, FANCA,
MESP2, PIGN, MED12, FANCG, PEX19, ZNF592, RTEL1, PIGO, WFS1, DKC1, HSD17B3, FGFR3, ATP7A, ACTG2, RPGRIP1L, LRIG2, CHRNG, EHMT1, BAZ1B, CCDC22, FANCC, NELFA, POR, WWOX, PSAP,
ASXL1, PRNP, HMBS, HSD3B2, ATXN3, ATPAF2, HSPD1, SIX5, USB1, TBP, MNX1, TTR, NSUN2, FBLN5, HNF1B, PANK2, RAD21, RTN2, SLC20A2, ORC1, TRPV4, HTRA1, NR5A1, ALS2, NOP10,
VAMP7, SMAD4, FAM20A, HOXA13, NR0B1, PALB2, EFNB1, B3GLCT, MAMLD1, HBA2, SHANK3, TFAP2A, CYP21A2, AUH, NFIX, GBA2, ZIC3, KIF7, ZEB2, DNAJC19, PITX2, ATR, PCNT, FGFR2

Gene list: abnormality of the lower urinary tract
An abnormality of the lower urinary tract. (Human Phenotype Ontology, HP_0010936)
Link: http://compbio.charite.de/hpoweb/showterm?id=HP:0010936
